Organism: Canis lupus familiaris
Source: Gene Ontology annotations
Aspect: molecular function
Evidence codes: IBA biological aspect of ancestor; IEA electronic annotation; ISS sequence or structural similarity

Genes annotated directly (2):
- KIT: enables, IEA; ISS; IBA
- STYK1 (STY kinase 1): enables, IBA; IEA

Genes annotated directly: enables, IEA (35):
EPHA7, TEK, ROR2, FLT3, CSF1R, FGFR3, AXL, FLT4, EPHA5, TYRO3, EPHB2, INSR, RET, NTRK2, FGFR2, PDGFRA, KDR, EPHA8, DDR2, FGFR1, EPHB1, MUSK, PDGFRB, FLT1, A0A8I3Q597,
A0A8I3S197, FGFR4, EPHA4, ERBB3, MET, DDR1, INSRR, IGF1R, EPHA3, EPHB3

Genes annotated directly: enables, IEA; IBA (13):
EPHA2, EGFR, ERBB4, ROS1, MST1R, NTRK3, TIE1, NTRK1, EPHA1, EPHB4, ERBB2, MERTK, ALK

Shown not to apply (2):
- ROR1: enables, IBA
- RYK: enables, IBA

Further genes annotated to more specific terms (7):
NRP2, EPHB6, EPHA10, PDGFRL, NRP1, FGFRL1, A0A8I3S159

GO term: transmembrane receptor protein tyrosine kinase activity
Combining with a signal and transmitting the signal from one side of the membrane to the other to initiate a change in cell activity by catalysis of the reaction: ATP + a protein-L-tyrosine = ADP + a protein-L-tyrosine phosphate.
Identifier: GO:0004714
Parent terms: is a protein tyrosine kinase activity; is a transmembrane receptor protein kinase activity
Child terms with annotated genes: ephrin receptor activity (16); epidermal growth factor receptor activity (2); fibroblast growth factor receptor activity (5); hepatocyte growth factor receptor activity (1); insulin receptor activity (3); insulin-like growth factor receptor activity (1); macrophage colony-stimulating factor receptor activity (1); platelet-derived growth factor receptor activity (3); stem cell factor receptor activity (1); vascular endothelial growth factor receptor activity (6); placental growth factor receptor activity (1); protein tyrosine kinase collagen receptor activity (2); brain-derived neurotrophic factor receptor activity (1)
